Gene set: 18757322-TableS1
Species: Homo sapiens
Database: Harmonizome dataset GeneSigDB Published Gene Signatures
Study: PMID:18757322
Link: http://genesigdb.org/genesigdb/signaturedetail.jsp?signatureId=18757322-TableS1
Set type: PubMedID
Association: gene-PubMedID associations by PubMedID of publication reporting gene signature
Measurement: association by data aggregation

Genes (1788):
SMARCA2, C14orf93, PSPH, ST6GALNAC5, FANCF, FMO5, PUM2, GABPB1, SERINC1, NDUFS7, CROT, TMEM131L, SLC25A32, MKI67, TPX2, RBM25, RETREG1, ACTN4, RFC2, ZNF580, SOX4, APBB2, BUB1B, THG1L, CDCA8,
DIAPH2, EIF3J, AK2, UGT2B15, GFUS, TIMM10B, PIK3CA, CKB, KIF22, RAD51AP1, KIF3C, DDB2, TMEM158, CCNF, GSS, ZNF350, ELF5, SREBF2, BDH2, SFN, KBTBD11, SEC61A2, VRK3, CARS1, MED14,
MRPS12, MYBL1, SLC22A5, TEDC2, ADGRL2, EIF2S1, SLC35D2, MAGEH1, RPS6KA4, PBK, CD44, NUDC, ARID5A, PRMT2, ANTKMT, UBE2I, LAD1, HSD17B6, POLR2D, MYBL2, NBEA, CYLC1, EIF5, ORAI3, DOCK4,
P2RY2, MICALL1, BACE1, NEAT1, ATF6, KIAA0930, PCK2, GALNT1, MXI1, BOLA2, SLC24A3, SRRT, GRSF1, RSRP1, NUP107, AKAP9, YIF1A, IP6K1, RGS19, H3C10, CLDN7, PAK4, H1-0, SUSD6, DIP2C,
SP110, PDZRN3, ARL1, TOMM40, SLC39A14, BPTF, CCN2, FAAP100, CAND1, TCF7L1, BAG3, NAA10, PLAC1, ULK2, VARS1, XPO4, TARBP1, ARID4A, BIK, CTAGE8, XPC, GLT8D1, CDK2AP2, MICB, PSRC1,
MAK16, APEH, SLC29A1, H2BC9, NAV2, HPN, CARS2, JAK1, PDK2, RNASE4, SAC3D1, DR1, DUSP4, MRPS27, POT1, SOCS2, TWNK, MALL, GALNS, NEK11, SMARCE1, RALGPS1, RLN2, CDK19, JPT1,
ZNF354A, DHRS2, VCPKMT, IFITM1, AP2S1, NDUFS8, PLK4, IQCK, WASHC3, B4GALT2, CDC45, PLGRKT, PPP2CA, COL21A1, APPL2, GUSB, NOLC1, ALDH7A1, ARNT, GPR137B, CTSF, MXD3, DCTPP1, PLEKHO2, ADAM2,
TIMM17B, SLC25A44, POLE2, DOHH, SULT1A4, PAM16, CEBPG, RNF43, THOP1, GNPDA1, MYL5, MAFF, LMNA, BBOF1, MKRN1, ITGAE, DBI, PLLP, PPT1, EHHADH, ATP7A, TARS1, METTL25B, MFSD1, PA2G4,
CCNA2, ARHGEF2, PIP5K1B, ACYP2, TLCD3A, SMPD4, INSR, NPY1R, SEL1L, POLD2, KIF23, PALS2, CBX4, DUSP8, ADARB1, SLC35A1, PPP3R1, NDRG1, STIMATE, SLC52A2, MAP3K8, KLHDC2, GAL, SELENOP, FERRY3,
PLAC8, FBN2, ARMCX1, FADS3, ADGRG1, TYMS, SMC1A, CXCR4, TUBA1C, PSMC3IP, ZDHHC7, ASPM, GLG1, TRIM2, PKIG, CCNA1, NABP2, NRIP1, RECQL5, TUBG2, FZD2, ARPC1B, DIO1, HMMR, DEF8,
SEC24B, TAF1D, DPH2, TACC3, EGR2, PCMTD2, HSPA14, TTC23, ENTPD6, WIPF1, MARF1, GPER1, OSER1, PPP4R3B, BCL2L2, HAX1, GDF15, GRN, DYNC2LI1, RNASEH2A, TMEM50A, LYPLA2, RMDN3, PPAN, BLVRB,
KIF11, TM2D3, TELO2, H4C3, DESI1, HBP1, PGAP6, TIMELESS, ADRM1, NCK2, ZWINT, CAV1, MEIS1, POLR3G, FXYD3, DCUN1D2, FSCN1, FRY, HIRIP3, SKAP2, MAP1S, IRS1, OSBPL9, CLPB, ATG14,
PPP1R3D, E2F1, KLHL21, PINK1, PIGP, F2RL1, CDC25B, ALDH3A2, PRR14, C2CD5, EIF2B3, FHL1, CDC14A, GADD45A, ZSCAN12, MAT2A, TK1, FAXDC2, SUPT6H, GRB14, SHFL, ASS1, BCLAF1, MAD1L1, PHGDH,
HSPA4, DCAF6, TFPI, CENPN, TSEN2, ANG, SLC1A2, BCS1L, CCNG2, NRP1, DUSP6, KCTD5, CRELD2, DHFR, CTSV, TOGARAM1, RECQL4, GNA14, NMI, RAB29, MGP, PUM3, RNF13, TIPIN, SEH1L,
KRT7, SYNGR1, MCM7, TACC1, HTR2C, PTPN13, TUBA4A, MCM5, BCL7C, IFT38, KCNJ8, ZNF285, DBP, ANXA3, FAH, PALLD, SYF2, ISYNA1, KIAA0513, KLF7, SMAD3, BAZ2B, BHLHE41, ELK3, NAP1L1,
ELAPOR1, CD59, OSR2, ATG4B, SH3YL1, BCL2, PIK3IP1, RALY, SLC5A3, DDIT3, CENPI, ARHGEF9, TGFBI, STUB1, PUS7, NUP58, SUZ12P1, ABCE1, ST6GALNAC2, ATP5MC2P1, SLC19A1, JHY, GTF2IRD2B, GCHFR, ATP8A1,
POLD1, RFTN1, YIPF4, PLPP3, IGSF1, F12, PTRH2, PIK3R4, NDUFAF4, RCE1, DPH5, GSTM3, CRADD, MYO1B, RAB9A, FGFR2, PTGER4, GRK6, GLS, ANKRD17, ELOVL6, MRPL58, MVD, AREG, MUM1,
GRB7, ZNF32, BBS9, STAG2, CCDC86, ACLY, DNMT1, GEMIN6, PPP1R14B, SHOC2, DRAM1, NCAPG2, HARS1, UBE2H, PPP5C, KIF4A, NNT, OLFM1, SERINC3, MRPS10, ANOS1, SPDL1, SMG9, SERPINE1, KLC1,
CCND3, PLSCR4, PCDH8, ABCB7, MAPKAPK5, DCAF11, HJURP, PRR15L, RMND5A, FAM114A1, SHCBP1, PPFIA3, MRPL2, SNX10, TMEM123, KIF15, PAK1IP1, CASK, ZNF345, RAB5IF, H2AC8, FUT1, GLCE, CKAP2, PALMD,
MAN1C1, CIAPIN1, MIA2, RESF1, SLCO3A1, NAGPA, AMD1, THNSL1, SCUBE2, TOM1L1, NR2F2, FHL2, LIG1, ZNHIT6, PARP8, LSG1, MORC4, LDLR, SLC6A8, GOLGB1, ZKSCAN8, TDRD7, SHC1, TBC1D8, NUDT13,
AKTIP, NBR1, LRRC59, MTUS1, EYA2, TBC1D19, NKAPD1, TMEM135, FOXO3, KIZ, CDCA4, CADM1, RTL10, ATXN3, CENPU, RPP40, USB1, DNM1, MCCC1, HMGN4, MCM6, RAPGEF2, TIMM17A, INSIG1, SATL1,
USP5, CADPS2, VRK1, PHLDA2, MLPH, REPS2, H2AJ, BRCC3, GALNT14, GUCY1B1, GSAP, MRM2, STRN4, PNMA2, SHQ1, BLTP1, GOT1, HSPA9, TRIM8, PAQR4, RBM14, SLC7A5, CRYZL1, COQ8A, BNIP3L,
TPST2, PES1, TFAP2A, RUFY1, SIK3, SLC29A2, NEK2, PLPP1, KIFAP3, CYP26B1, RALGAPA1, EOGT, DDX21, TGIF1, SLC25A1, KCNMA1, TP63, EPB41L4A, CRYBB2, SLC7A1, SUV39H1, CBS, SLC2A10, CD24P4, TRIP13,
GRK2, PMP22, LOXL1, SARS1, MFAP3L, SLC1A4, AGPAT3, SGMS1, ZNF394, MRPS18A, ACADSB, NAT1, ITGB1BP1, NPY5R, ELP5, KDELR3, KDM5B, IQSEC2, MAP1B, KDM3A, ADCY1, IL27RA, TOX3, PMM2, AIMP2,
MAGOHB, RNF44, COPS3, ENDOG, SUZ12, SORL1, LIPA, KCNN2, PBX1, PCNX4, PRUNE1, DUS1L, EIF1, BRD8, EZH2, GLUL, NIPBL, PRKACA, HMOX2, SUSD4, TMEM59, BEGAIN, DIDO1, SCARB1, FBXO3,
DDIT4, CAV2, PGCKA1, WDR74, FUCA1, ZNF250, ANKRA2, AK1, PPWD1, EFCAB11, DDX11, TSG101, MYBBP1A, WDR46, PRC1, TNFRSF12A, RRP15, IPO9, CCNB1, TCERG1, STRA13, ANK3, ANXA4, TPP1, HEY2,
RABL6, CPD, SGK3, GRB10, UTP14A, APPBP2, C1GALT1C1, PTPN2, ENC1, TOR3A, ATAD2, MAP2K2, SREBF1, ISG20, ACSS3, DBN1, MRS2, CSRP1, PHB1, FILIP1L, IP6K2, ARHGAP33, DSCAM, FAM149B1, HEATR6,
PCSK6, MTRF1, TNFSF10, CXXC4, FRK, EXOSC8, DBF4, GPC1, VPS33A, RASA4, OARD1, RPP25, EIF4EBP1, MINK1, WIPI2, SAXO6, SIDT1, TBC1D9, KIF2C, ZNF593, FRAT1, CBLB, KPNA1, PTPN21, GMPR2,
TMEM187, CAPG, EIF4A2, SPATA7, IPO4, CDK1, CLTB, CLSTN3, TRAF3, ALDH5A1, CTSC, TSC22D3, CD302, POLE, CITED2, TNFRSF21, CTC-338M12.4, FGF13, NAMPT, TRIM14, UCHL5, FAM111A, KIAA0586, OVOL2, BAK1,
PNN, PDCD5, YBX2, HEATR3, H1-2, ARPC5L, H4C4, SLC35A5, RRP9, RPS6KB2, MAGED2, SIRT1, TRMT1L, INPP5K, CDK16, NIBAN1, QKI, LETMD1, HACL2, IGF2BP2, MAPK9, CTPS1, CDC25C, SPC25, GOLPH3L,
MNT, PEX11A, OGFOD1, ALDOA, TNIP1, VAMP2, NOP56, SHMT2, KMO, NKAIN1, RAD51C, BLNK, UBE2C, BEX4, ERMAP, TIMM44, TP53I3, SLCO4A1, TSR1, MYO19, TUT7, PSMD14, STIL, ORC3, YARS1,
MED13L, HMGCS1, CUL4B, RNF40, DEPTOR, NCAPH, MAOA, SRI, RAP2C, NUP155, DVL3, ALDOC, STK17A, FEN1, SEPTIN10, GNA12, AQP3, ANP32E, CDC14B, GPRC5A, SKA1, NEK7, ERCC5, MAGED4, PCYT2,
CKS1B, LETM1, OSGEPL1, SLC5A6, IGSF3, CA8, GINS3, BCL2L11, OPTN, MAPT, SDF2L1, NLE1, ARMC6, YIPF1, SLC10A3, API5, KHNYN, JMJD6, ARB2A, FASTK, ASMTL, IRAK1, KRCC1, IFT20, SYNGR3,
ASNS, SEPTIN10P1, CLU, NF2, NELL2, VPS41, CNOT8, CDC25A, MYOF, RSBN1, STXBP3, RBMX, ADISSP, TNFRSF11B, SLC16A3, H2BC5, OAT, NR2C1, ITGB5, TUBB3, FEZ1, DKC1, CARF, MSMB, NOC4L,
GPR37, CTR9, PARP16, APOLD1, UBE2M, KLHL7, WWP1, CHORDC1, N4BP2L1, BRAF, L1CAM, ICE2, ATP5F1D, DNAAF1, EXD2, NFIB, BTG3, IDI1, TCAF1, CMC2, GPI, RNF187, PIK3R3, PACSIN3, ZNF74,
ARID5B, PBLD, RBL2, PAH, UCHL3, CHST15, ZNF280D, MATN2, RPL31, KMT5A, SAMD4A, LAMB1, WDR4, C1orf115, SLC1A5, LTBP3, DCPS, RETREG2, URB2, PLIN2, PLD1, VAMP5, CYP2J2, DELE1, PKIA,
SHANK2, RPS6KA3, IL6ST, H2AC6, BET1, GPSM2, EMC9, ABCD4, LHX6, HRAS, SH3BP5, CCNE2, RNF144A, DTNA, UBE3B, SLC29A3, TTC9, RAP1GAP2, PHYH, DTL, GAB2, MAD2L1, VAV3, MIR601, EPS8L1,
PRR3, RWDD2A, TMX2, TJP3, SRRD, MINPP1, IRF1, ATG4A, BIRC5, REXO2, LONP1, HNMT, S100A8, PCDHAC2, EFEMP1, KRT86, PRIM1, EAPP, YPEL1, LRIG1, LMBRD1, RLN1, DDX17, BSDC1, CAST,
EGFL7, VSIG10, TTC13, NME5, TTK, PCBP4, E2F8, LBR, HMGCL, MT1E, RXRA, GINS1, TYRP1, SPAG5, INF2, PFKFB3, GFOD1, ZYX, DNAJA1, WIPI1, POLQ, MAP7D1, MCM10, OSBPL1A, ZKSCAN1,
OFD1, PKP3, WDR33, CA4, SERPINA3, CRYL1, NUSAP1, LHX2, TUBB2A, DONSON, TSPAN15, ZNF592, SLC15A2, NEDD9, TMEM106B, PPCDC, SOX3, THADA, RRAGB, VEGFA, NDST2, GOLGA1, GSTM1, EML1, ZNF318,
ISG15, RRP1B, GPX3, ORMDL2, MIR671, CRIP2, EIF2AK1, BRIX1, TGFA, TROAP, KHSRP, WDR18, POLR2M, RFC3, WDR59, DNAAF4, PAPSS2, TMEM80, TCP1, SNRPA, AUH, ATP8A2, METTL1, CYC1, WDHD1,
EBP, RRP7A, RPL28, ZHX2, GABBR2, APEX1, H2BC8, NCOA4, TRPC1, IGHG1, SLCO4C1, PTPRE, GALE, POLI, PLXNA1, NETO2, ZNF710, G6PD, PIGA, DUSP10, SNX24, ARMCX2, ACAT1, ADGRA3, PPP2R3A,
TUBB4B, EED, MME, ACKR3, ZNF254, FLNB, RRN3, RRM2, ACOT7, MKS1, HPRT1, METRN, IL1R1, PLEKHM1, KRT23, SERPINA1, TPM1, OLFML2A, ISCA1, TLE5, CDCA3, BYSL, MINDY1, PDLIM7, LTA4H,
LGALS8, ZNF480, TRAF4, ARHGAP32, MET, CEP57, BTG1, DNAJC9, BTG2, PPP2R5C, DYNC2H1, ZFYVE26, PSD3, FOXN3, SP100, H2AX, CNN2, TUBB, PRR4, HPCAL1, RAB17, HOMER2, DNAL4, CIDEC, CDC42EP1,
R3HDM2, MAP2K5, COL5A1, RNF216, SPTSSA, TUBG1, TNIK, DNAJC2, ID3, CCNG1, RIGI, TIMP3, SLC25A11, PEX1, AARS1, TMEM164, RRS1, TMEM109, SRM, OPN3, OLFML3, TMEM121, WARS2, FANCI, BBS10,
WARS1, PCTP, MTSS1, ATP2C2, EGLN2, TTC33, FXR1, DMD, ADCY3, THNSL2, NDC80, ESPL1, EFNA1, CENPM, COL4A6, LAMTOR3, LARGE1, ATG9A, MIOS, IL2RB, SLC35E2B, VDR, BMAL1, GTF2B, H3C2,
EHD1, DUSP5, CEBPA, EFHD2, RB1CC1, BMP1, GMNN, TBC1D15, MED23, DHRS11, KAT5, MIR24-1, C9orf40, ALDH6A1, ZBED8, PRPF3, SMPDL3A, MTRR, DIRAS2, FDFT1, BAMBI, MSMO1, FXR2, RPL39L, ACTA2,
MSH2, SLC25A10, SPHAR, H2AC25, MFN2, EFHD1, PPIF, CDKN1B, PTGER3, AURKA, CARHSP1, RTN1, UPF3B, KBTBD4, AGTR1, LMCD1, EXOSC2, SELENBP1, CBX7, ACAA2, TIMM8B, SLC4A7, HSPA1A, NCS1, TSPAN12,
CCDC85B, DHCR7, IFT74, CENPA, PRSS23, GEM, C11orf24, NOP16, DPY19L1, ORC6, ACTR3B, LUM, MARS1, ASCL1, HABP4, SMCO4, DSG2, MYCL, MAP2K3, FN1, CLCN3, H2AC19, SRSF7, H2AC17, IFRD2,
CHST11, ORC1, CHEK1, MANBA, CACYBP, UPK1A, ZNF302, HMBS, FANCA, ID4, SNAPC3, PLAUR, HLA-DQB1, CDC6, MVP, TUBA1B, TRAPPC6A, HLA-E, CTDSP2, SNED1, CEP63, CAMK2B, CAMK2G, CDK2, DET1,
CKS2, AK4, ATG13, PEX2, CDR2L, RHBDD3, COL9A3, UFL1, ZNF185, FAM3A, ATG101, NCSTN, SMTN, ZKSCAN4, MT1X, CYB561, SPRY2, CRIPT, SFXN3, MRPL9, ELP4, NOC2L, CD55, RALBP1, ABHD10,
SLC38A2, COA7, GNS, ERBB3, ING1, TARS2, AURKB, H2AZ1, DTYMK, EMP3, EXOC1, ERBB4, BRCA2, PSMB10, MAP6D1, NREP, NSUN5, PHF3, PRKAR1B, CLGN, RASSF1, PEPD, MLLT11, ALMS1, NKX2-8,
RASGRP1, LITAF, GLRX2, SEC23IP, CEP68, H2BC4, RARG, RBM10, GREB1, TMPO, DPM2, HMGCR, PPFIBP1, RCBTB1, ARFRP1, SLC25A28, QPRT, ASB13, LRP8, CRBN, ABCF2, CEP70, ZNF473, PKMYT1, FJX1,
RAPGEF4, DUSP2, CPNE3, WDR19, MR1, CORO1A, SMC4, TMEM94, LDLRAD4, TNS3, ARHGAP12, VPS4A, SAP18, HGH1, KRT18P38, CCP110, PEA15, APLP1, NOC3L, TOP2A, VPS4B, HOMER3, ACAT2, MGAT4A, CHST12,
PWP1, NOL6, EML3, PRRC2A, PNP, CC2D1A, RBM7, CYBRD1, MRTO4, IFT140, EHF, AGGF1, HPS6, PNRC1, AGMAT, THBS3, RRP1, NEIL3, ABCC5, NMRK1, TFPI2, GABARAPL3, ETV5, CEP55, KLC2,
GTF2H5, SLC16A1, YTHDC2, PRNP, PARP4P2, PMPCB, YRDC, ADPRM, MSX1, FLNA, MRPS17, LPGAT1, ELOVL2, TRIB3, MAP1LC3B, GTPBP2, MAF, ATF7IP, ATF3, HSD17B11, NUDT11, MGLL, CARD9, SPAG1, IARS1,
TLE2, CTNND1, MRPL28, ATAD3A, FOXM1, POF1B, STIP1, HECA, NOP2, BCL6, DUSP13B, IFRD1, VIM, FYN, SMG5, SACS, MIR106B, NCOA2, RFX5, SOCS1, COPB1, HSPH1, TUBB6, TRIM13, FDPS,
APOE, EPHX2, CUL4A, ABLIM3, RNASEH1, RCBTB2, PRKX, AUNIP, TAGLN2, CRTAP, RHOBTB1, MIR1227, P4HA2, SULF1, TCEA1, TPI1, SCD, NEDD4L, TIMM8A, IGBP1, ING4, KANK1, APAF1, FUBP1, PIGV,
UCP2, PPOX, EGR3, ZNF787, PDCD11, RAB40B, AP1B1, ZNF227, FBXL4, ASPH, COX19, KCNS3, TPK1, WDR45, SLC31A1, BTD, SRSF8, SYNE3, RRM1, HGSNAT, BMP7, NPR2, NXT1, WDR48, POLR3K,
CCNE1, KDM4A, CPTP, ATAD2B, PLK2, PTP4A3, WASHC2C, AEN, MRPL4, SLC24A1, SPART, REX1BD, KNTC1, COMMD9, H2BC21, SNX1, MLF2, TMEM97, CYCS, PARVA, RPGRIP1L, PLK1, DHX40, PDCD4, MID1IP1,
NOL10, CBX5, PGR, SLC25A22, CEBPB, CFLAR, SYCP2, IRS2, PRKD1, WDR77, PLOD3, ZNF277, RAD51, H4C15, PFKP, AVPI1, PPM1E, MYB, SLC39A4, PIK3C3, OTULINL, ACTN1, RFC5, FOXO1, KIF20A,
GLRX, ADD3, CIRSR, SIDT2, BRCA1, UBR2, NME1-NME2, SLC3A2, PTCH1, SULT2B1, MIA3, NXPH4, ANKRD10, PLCL1, NEMP1, ZNF33B, TCOF1, PUS1, ICMT, LHFPL2, PIK3R1, CLMN, SYNRG, SENP3, SNRPB,
GARS1, UBL4A, CLN3, GART, DDX43, PRCP, SNORA11, PSD4, SGCG, PPME1, SOS2, IRF3, TUBB4A, SERINC4, VCL, CASKIN2, UBE2D1, TRIM52, NQO2, COLEC12, FLAD1, MLH1, SHB, UTP18, CAPN9,
VLDLR, IL1RAP, NCAPD2, SMC2, CRABP2, SRF, METTL22, PHF11, CTNNAL1, ELF3, CHAF1A, ENTR1, IFT25, HAUS7, WSB1, CDT1, POLA2, CSE1L, KREMEN2, ARIH2, STON1, PDSS1, MBD3, RANBP9, PGBD5,
FANCG, NCAPG, MMP10, PCNX2, RACGAP1, USP18, SLC7A11, SPSB3, TMC6, GABARAPL2, SRSF2, NRGN, CENPE, GINS2, MT1F, RAMP1, RTN2, MIR22HG, EXOSC9, DLX2, PROS1, FARSA, NUP62CL, C6orf62, PYROXD1,
GIT2, RAI2, CAMKMT, ADAP2, MSTO1, RFK, CYP27B1, B3GNT1, FRAT2, CDC20, NUDT1, LMO2, PKP4, CDKN1A, FERMT1, ACTG2, KDM7A, RAD54B, CIC, NIP7, EXO1, JADE3, FYCO1, DSCC1, PBXIP1,
RDH11, PYCR1, SLC27A6, LOXL2, DEPDC1, CALM3, DMP1, CIRBP, EVA1B, NUP205, KIF18A, ATP2B4, TBC1D5, STOM, RCOR3, CENPS, NUMA1, KCTD12, OGA, PNKP, CDKN2C, GALC, TMEM222, GDF11, GBF1,
DHRS12, RUNDC3B, SNRPA1, KANSL1L, IK, ETNK2, BRD4, DUT, MCM2, TMT1A, GRWD1, ISG20L2, MARCHF8, PTP4A1, DUSP12, NBAS, SPHK1, NSUN5P1, PARP2, MYLIP, YPEL5, ZBTB10, EDEM3, RAMP3, FAM110B,
MAP2K6, ENPEP, TIGAR, SMARCB1, RBL1, SLIT1, GRAMD1C, LIMA1, MELK, FABP5P11, DLGAP5, PMAIP1, B3GALT4, DZIP3, WDR1, CCDC170, TXNIP, BBC3, SECISBP2L, TMEM254, NFS1, SLC7A6, FASTKD4, ECT2, VIPAS39,
DLEU2, PAN2, MRE11, SERPINB1, TMEM45A, WDR62, STK17B, DXO, PNRC2, DNMT3B, PRR7, RNF103, BORA, PSMC3, SLC4A2, TNNT1, ABCA12, WDR70, NUDT2, UTP14C, NME4, DPY19L4, NUPR1, SPRY1, H1-10,
PIMREG, LPCAT3, CCDC28A, PCOLCE2, CLN8, LANCL1, ASF1B, MPHOSPH9, FADS1, CLN6, MID1, RIN2, FOS, MTM1, CDKN3, PGM3, IDH3A, FAM169A, COQ2, SPTLC2, TUBA1A, GATAD2A, TCEAL1, MBTPS1, NR3C1,
KLHL24, BRWD1, FPGS, FBXO5, ERAL1, IFIH1, B3GAT3, HNRNPD, BOP1, HCFC2, ITM2B, HERC6, CHUK
